Set: regulation of JNK cascade
Species: Homo sapiens
Database: Harmonizome dataset GO Biological Process Annotations 2023
Description: Any process that modulates the frequency, rate or extent of signal transduction mediated by the JNK cascade. (Gene Ontology, GO_0046328)
Link: http://amigo.geneontology.org/amigo/term/GO_0046328
Set type: biological process
Association: gene-biological process associations from curated gene annotations
Measurement: association by literature curation

Genes (111):
AGER, AMBP, ANKRD6, ANKS1B, APP, AXIN1, BIRC7, CARD9, CCL19, CCL21, CCN2, CCR7, CD27, COPS5, CYLD, DAB2IP, DACT1, DUSP10, DUSP19, DUSP3, EDA2R, EDAR, EGFR, EPHB1, F2RL1,
FCGR2B, FGF19, FKTN, FLT4, FZD7, GADD45A, GADD45B, GADD45G, GPS2, HDAC3, HIPK2, HMGB1, HRAS, IGF1R, IL1B, ITCH, KLHL31, LTBR, MAP3K10, MAP3K11, MAP3K5, MAP4K2, MAP4K4, MAPK8IP1, MAPK8IP2,
MAPK8IP3, MAPKBP1, MARVELD3, MBIP, MDFIC, MECOM, MEN1, MFHAS1, MINK1, MMP8, MTURN, NAIP, NCF1, NCOR1, NOD2, PER1, PHLPP1, PINK1, PJA2, PLCB1, PRKN, PRMT1, PTK2B, PYCARD, RAP2A,
RASGRP1, RASSF2, RIPK1, SDCBP, SEMA3A, SERPINF2, SH3RF1, SH3RF2, SH3RF3, SIRPA, SLAMF1, TAOK1, TAOK2, TAOK3, TGFBR3, TIRAP, TLR3, TLR9, TNFRSF19, TNIK, TPD52L1, TRAF1, TRAF2, TRAF3, TRAF4,
TRAF5, TRAF6, ULK4, UNC5CL, WNT16, WNT7A, WNT7B, XIAP, ZMYND11, ZNF622, ZNF675
